Organism: Gallus gallus
Source: miRDB v6.0
Method: targets predicted by MirTarget, scored from 50 to 100; a score above 80 is most likely real

Predicted targets, score 80 to 90 (132):
- AAMDC (adipogenesis associated, Mth938 domain containing)
- ABHD17B (abhydrolase domain containing 17B)
- AK3 (adenylate kinase 3)
- ALG5 (ALG5 dolichyl-phosphate beta-glucosyltransferase)
- AMD1 (adenosylmethionine decarboxylase 1)
- ANKFY1 (ankyrin repeat and FYVE domain containing 1)
- ANKRD13C (ankyrin repeat domain 13C)
- ARFGEF2 (ADP ribosylation factor guanine nucleotide exchange factor 2)
- ARHGAP17 (Rho GTPase activating protein 17)
- ARL11 (ADP ribosylation factor like GTPase 11)
- ARL6 (ADP ribosylation factor like GTPase 6)
- BEND5 (BEN domain containing 5)
- BRD3 (bromodomain containing 3)
- BTD (biotinidase)
- BTRC (beta-transducin repeat containing E3 ubiquitin protein ligase)
- C12orf73 (C12orf73 homolog)
- CD99L2 (CD99 molecule like 2)
- CDK17 (cyclin dependent kinase 17)
- CEMIP (cell migration inducing hyaluronan binding protein)
- CEP85L (centrosomal protein 85 like)
- CFC1 (cripto, FRL-1, cryptic family 1)
- CHN2 (chimerin 2)
- CHRDL1 (chordin like 1)
- CMPK1 (cytidine/uridine monophosphate kinase 1)
- CNKSR2 (connector enhancer of kinase suppressor of Ras 2)
- COMMD10 (COMM domain containing 10)
- CRKL (CRK like proto-oncogene, adaptor protein)
- CTNNA3 (catenin alpha 3)
- CWF19L2 (CWF19 like cell cycle control factor 2)
- DAPK1 (death-associated protein kinase 1)
- DDHD2 (DDHD domain containing 2)
- DDX5 (DEAD-box helicase 5)
- DNM1L (dynamin 1 like)
- DST (dystonin)
- EEFSEC (eukaryotic elongation factor, selenocysteine-tRNA specific)
- EIF2B3 (eukaryotic translation initiation factor 2B subunit gamma)
- EIF5B (eukaryotic translation initiation factor 5B)
- ELK4 (ELK4, ETS transcription factor)
- ENPP2 (ectonucleotide pyrophosphatase/phosphodiesterase 2)
- ERN2 (endoplasmic reticulum to nucleus signaling 2)
- ETV1 (ETS variant 1)
- FDX1B (ferredoxin 1B)
- FYN (FYN proto-oncogene, Src family tyrosine kinase)
- G3BP1 (G3BP stress granule assembly factor 1)
- GAN (gigaxonin)
- GLIS3 (GLIS family zinc finger 3)
- GNAO1 (G protein subunit alpha o1)
- GPER1 (G protein-coupled estrogen receptor 1)
- GPR107 (G protein-coupled receptor 107)
- GPRC5B (G protein-coupled receptor class C group 5 member B)
- GRIK3 (glutamate ionotropic receptor kainate type subunit 3)
- GTF2H1 (general transcription factor IIH subunit 1)
- GUCY1A2 (guanylate cyclase 1 soluble subunit alpha 2)
- HEYL (hes related family bHLH transcription factor with YRPW motif like)
- HLF (HLF, PAR bZIP transcription factor)
- HMMR (hyaluronan mediated motility receptor)
- HSPB7 (heat shock protein family B (small) member 7)
- INSR (insulin receptor)
- KATNAL1 (katanin catalytic subunit A1 like 1)
- KBTBD2 (kelch repeat and BTB domain containing 2)
- KIAA1958 (KIAA1958)
- KLF11 (Kruppel like factor 11)
- KLHL14 (kelch like family member 14)
- KLHL9 (kelch like family member 9)
- LEO1 (LEO1 homolog, Paf1/RNA polymerase II complex component)
- LOC423499 (cell division cycle associated 4-like)
- LRRC23 (leucine rich repeat containing 23)
- MAP3K9 (mitogen-activated protein kinase kinase kinase 9)
- MAPK8 (mitogen-activated protein kinase 8)
- MEF2A (myocyte enhancer factor 2A)
- MEX3B (mex-3 homolog B (C. elegans))
- MKRN2 (makorin ring finger protein 2)
- MMP13 (matrix metallopeptidase 13)
- NDUFB8 (NADH:ubiquinone oxidoreductase subunit B8)
- NEDD4L (NEDD4 like E3 ubiquitin protein ligase)
- NIT2 (nitrilase family member 2)
- NR4A3 (nuclear receptor subfamily 4 group A member 3)
- NRCAM (neuronal cell adhesion molecule)
- NT5C2 (5'-nucleotidase, cytosolic II)
- NUFIP2 (NUFIP2, FMR1 interacting protein 2)
- PAPSS1 (3'-phosphoadenosine 5'-phosphosulfate synthase 1)
- PES1 (pescadillo ribosomal biogenesis factor 1)
- PIGG (phosphatidylinositol glycan anchor biosynthesis class G)
- PLCXD2 (phosphatidylinositol specific phospholipase C X domain containing 2)
- PLEKHD1 (pleckstrin homology and coiled-coil domain containing D1)
- POLE2 (DNA polymerase epsilon 2, accessory subunit)
- POT1 (protection of telomeres 1)
- PPM1B (protein phosphatase, Mg2+/Mn2+ dependent 1B)
- PPM1L (protein phosphatase, Mg2+/Mn2+ dependent 1L)
- PRELID3A (PRELI domain containing 3A)
- PRKAA1 (protein kinase AMP-activated catalytic subunit alpha 1)
- PRKAR1B (protein kinase cAMP-dependent type I regulatory subunit beta)
- PRKAR2A (protein kinase cAMP-dependent type II regulatory subunit alpha)
- PRKCB (protein kinase C beta)
- PRPS1L1 (phosphoribosyl pyrophosphate synthetase 1-like 1)
- PTCHD1 (patched domain containing 1)
- PTPN1 (protein tyrosine phosphatase non-receptor type 1)
- PTPRB (protein tyrosine phosphatase, receptor type B)
- RAB8B (RAB8B, member RAS oncogene family)
- RIMS1 (regulating synaptic membrane exocytosis 1)
- RIT1 (Ras like without CAAX 1)
- RNF10 (ring finger protein 10)
- ROCK1 (Rho-associated, coiled-coil containing protein kinase 1)
- RORA (RAR related orphan receptor A)
- SAR1B (secretion associated Ras related GTPase 1B)
- SEC24A (SEC24 homolog A, COPII coat complex component)
- SGK3 (serum/glucocorticoid regulated kinase family, member 3)
- SGMS2 (sphingomyelin synthase 2)
- SKI (SKI proto-oncogene)
- SLC27A6 (solute carrier family 27 (fatty acid transporter), member 6)
- SLC6A12 (solute carrier family 6 member 12)
- SOGA1 (suppressor of glucose, autophagy associated 1)
- SPAG6 (sperm associated antigen 6)
- STRADB (STE20-related kinase adaptor beta)
- TAMM41 (TAM41 mitochondrial translocator assembly and maintenance homolog)
- TBC1D5 (TBC1 domain family member 5)
- TFCP2L1 (transcription factor CP2 like 1)
- TMEM161B (transmembrane protein 161B)
- TMTC4 (transmembrane and tetratricopeptide repeat containing 4)
- TNRC6C (trinucleotide repeat containing 6C)
- TOMM70 (translocase of outer mitochondrial membrane 70)
- TRIM39.2 (tripartite motif containing 39.2, MHCB region)
- TRMT5 (tRNA methyltransferase 5)
- TSHZ3 (teashirt zinc finger homeobox 3)
- TSTD2 (thiosulfate sulfurtransferase like domain containing 2)
- TTLL1 (tubulin tyrosine ligase like 1)
- TTLL7 (tubulin tyrosine ligase like 7)
- USP12-like (ubiquitin specific peptidase 12-like)
- USP38 (ubiquitin specific peptidase 38)
- VASH1 (vasohibin 1)
- YWHAG (tyrosine 3-monooxygenase/tryptophan 5-monooxygenase activation protein gamma)
- ZMAT2 (zinc finger matrin-type 2)

Predicted targets, score 90 to 100 (37):
- C3AR1 (complement C3a receptor 1)
- PTBP3 (polypyrimidine tract binding protein 3)
- PREX1 (phosphatidylinositol-3,4,5-trisphosphate dependent Rac exchange factor 1)
- SYTL5 (synaptotagmin like 5)
- JMY (junction mediating and regulatory protein, p53 cofactor)
- HACD2 (3-hydroxyacyl-CoA dehydratase 2)
- SH3D19 (SH3 domain containing 19)
- CDCP1 (CUB domain containing protein 1)
- USP9 (ubiquitin specific peptidase 9)
- BMP2K (BMP2 inducible kinase)
- CNOT2 (CCR4-NOT transcription complex subunit 2)
- CELF1 (CUGBP Elav-like family member 1)
- ARHGAP5 (Rho GTPase activating protein 5)
- CAND2 (cullin associated and neddylation dissociated 2 (putative))
- BRWD3 (bromodomain and WD repeat domain containing 3)
- GUSB (glucuronidase beta)
- SYNCRIP (synaptotagmin binding cytoplasmic RNA interacting protein)
- MCTS1 (MCTS1, re-initiation and release factor)
- YME1L1 (YME1 like 1 ATPase)
- GABBR2 (gamma-aminobutyric acid type B receptor subunit 2)
- RAB21 (RAB21, member RAS oncogene family)
- RAB35 (RAB35, member RAS oncogene family)
- MARCHF4 (membrane associated ring-CH-type finger 4)
- XKR6 (XK related 6)
- USP3 (ubiquitin specific peptidase 3)
- TRAF6 (TNF receptor associated factor 6)
- POMP (proteasome maturation protein)
- APBB2 (amyloid beta precursor protein binding family B member 2)
- CCDC39 (coiled-coil domain containing 39)
- LIN7C (lin-7 homolog C, crumbs cell polarity complex component)
- KANSL3 (KAT8 regulatory NSL complex subunit 3)
- ATAD2B (ATPase family, AAA domain containing 2B)
- TLL2 (tolloid-like 2)
- HTR2C (5-hydroxytryptamine receptor 2C)
- NFAT5 (nuclear factor of activated T-cells 5)
- RGS6 (regulator of G protein signaling 6)
- PPP4R3A (protein phosphatase 4 regulatory subunit 3A)

Transcript models since retired from RefSeq, score 80 or more (126):
XM_004935236, XM_015284767, XM_015284773, XM_015283534, XM_015296332, XM_015294793, XM_015284781, XM_015280741, XM_015284501, XM_015284500, XM_015278888, XM_015292584, XM_015284780, XM_015286513, XM_015278889, XM_015295338, XM_015284771, XM_015298004, XM_015291310, XM_004949000, XM_015276666, XM_015285459, XM_015284765, XM_015284485, XM_015294795,
XM_015280698, XM_004936446, XM_015292585, XM_015286905, XM_015300161, XM_004936093, XM_015282541, XM_004940442, XM_015277389, XM_015292588, XM_015284526, XM_015288644, XM_004939641, XM_015289832, XM_015280580, XM_015285458, XM_015284603, XM_015297418, XM_015283984, XM_015279424, XM_004936095, XM_004936096, XM_015288022, XM_424596, XM_015278951,
XM_004936099, XM_015279885, XM_004947758, XM_015281283, XM_015284779, XM_015278887, XM_015280515, XM_015284498, XM_015284495, XM_015284768, XM_004948063, XM_015284770, XM_421181, XM_015284497, XM_015276726, XM_015280683, XM_015280706, XM_004938021, XM_015284496, XM_015286512, XM_015278431, XM_015278239, XM_015280202, XM_015298876, XM_015291599,
XM_015284787, XM_004943365, XM_004939640, XM_015297420, XM_015278953, XM_015285457, XM_015280371, XM_001232010, XM_015287588, XM_015282543, XM_015280228, XM_004940439, XM_015284766, XM_015294159, XM_015284502, XM_015294798, XM_015284769, XM_015283865, XM_015280903, XM_015277392, XM_004935725, XM_015284774, XM_004936094, XM_015277390, XM_015282943,
XM_004936106, XM_015288023, XM_004944097, XM_015275686, XM_015284784, XM_015278958, XM_015288398, XM_015292586, XM_015299720, XM_015284505, XM_015285456, XM_015284776, XM_015294789, XM_015282946, XM_004935235, XM_015284174, XM_015275687, XM_015284777, XM_015284499, XM_015293116, XM_004945256, XM_015284782, XM_015296407, XM_004936444, XM_004936092,
XM_015280850

microRNA: gga-miR-106-3p
